Organism: Homo sapiens
Source: Human Phenotype Ontology gene annotations

Genes with this phenotype in their diseases (1):
- IGFALS (insulin like growth factor binding protein acid labile subunit): Short stature due to primary acid-labile subunit deficiency (ORPHA:140941, occasional)

Phenotype: Reduced circulating insulin-like growth factor 2 concentration
The concentration of insulin-like growth factor 2 (IGF2) in the blood circulation is below the lower limit of normal. IGF2 is a peptide hormone regulating various cellular processes such as proliferation and apoptosis.
Identifier: HP:6000404
Parent terms: is a Abnormal circulating hormone concentration
